Kinase: MLKL (mixed lineage kinase domain like pseudokinase)
Species: Homo sapiens
Database: KEA3, STRING library
Content: functional partners from STRING

Associated proteins (1020):
CHMP4C, IRS4, PPP2R5A, ANXA5, CSNK1G2, SHANK1, PTPRH, DERL3, IL6, KLHL6, SYNJ2BP, UBE2D2, EFNB2, ZNF281, RHEBL1, PPP2CB, SP110, SLC30A2, NTF4, GRAP, RAP2A, DOK6, FKBP5, SHARPIN, VPS35,
PLCZ1, PTPRR, RAB25, ZBP1, PLCD1, PHLPP2, IL16, CHMP7, SGK3, SHANK2, PPP3CC, ARF6, HSPA4, MAPK13, BIRC2, BCL2L1, TLR1, VAPA, HSH2D, UACA, PTP4A3, GDF7, RBCK1, TMED3, NFKB2,
PPM1G, IL1B, ITCH, PARL, DIABLO, PPM1L, G3BP1, TRAF6, CHMP1A, PTPRN, BECN1, GDF11, GSKIP, RERGL, PPID, UBE2N, NLRP3, DERL1, MIB2, ARL3, SAMD5, RGS5, CAPN13, BIRC3, TSSK3,
REM1, TAB1, GRIP2, TRAF2, MAPK6, PTPRG, MAPK1, EIF2AK2, VAV1, YWHAH, CDK17, FKBP1C, RASD2, TAB2, HSPG2, DDX53, GSDMD, CUL3, LLGL1, UBE2A, PLCG1, CSNK2B, PAK4, FADD, FMNL1,
BMP2, GAK, RAB14, ANKDD1B, MOSPD3, DFFB, TICAM1, SOD2, INPP5J, PPP1CA, EIF4EBP2, VPS4B, UBE2E3, PRKAA2, IGF2, CYLD, PIM3, SPNS2, GDF1, PLCB1, PARD3B, PARD6G, BDNF, N4BP1, RAC2,
CAPN15, HSP90AA1, INPP5B, RGS14, UAP1L1, SMG1, ANKRD44, FKBP14, CAPN9, RPS27A, H3-7, ARL8B, UBE2L6, BMP3, PTPRJ, BMP15, MAGI3, RHOBTB2, SLC2A9, TRRAP, OS9, PPEF2, CCL5, PRKAA1, RAB39A,
BTRC, RAB2B, PPP3CA, RGS12, ARL10, NLRC5, VAV3, ILKAP, ALG11, FKBP9, SAMM50, NSF, PPM1B, MAPK3, CAPN10, ANXA1, CAPN14, PIK3C2B, STXBP5, TXK, RTL10, EGFLAM, RUBCN, ARL14, IGHV4-38-2,
ARL17A, NBR1, RAB4A, RAB11A, HSPA1A, SLC37A2, ADGB, TP53, ANKHD1, DIRAS1, TGM1, ATG7, IFIH1, SLC39A6, PIK3C2A, ANKRD61, APEH, PLCD3, PKM, PPP2R5D, CHMP4A, AMBRA1, PAIP1, HSP90B1, ANKRD53,
EDA, BUB1B-PAK6, PPP2R3C, UBE2L3, TRIM15, ARF5, SRA1, RGS19, PDZK1, PLSCR1, PADI4, DUSP16, STXBP6, UGP2, TRPA1, FRAT1, PTPN12, OASL, RAD51, FKBP10, PARP1, STAT6, RHBDL3, MAP2K1, PIKFYVE,
TLR2, PSD4, NHERF4, ANK3, RIGI, PITPNA, ARL9, PPM1A, CGAS, RGS10, AEBP2, SH2D1B, HERC6, CASP8, FKBP4, TLR8, GPT, MAP1LC3A, INHA, CASP2, PTPN20, CDK1, GRB2, ERAS, PPTC7,
CXCL10, RASL11A, CDK14, CXCL8, CHMP6, SMUG1, ATG101, EARS2, ARL15, PRKACG, UBE2Z, REM2, TRAF5, PTPN4, MAP2K5, PTPRF, RAD51B, FCER1G, TRIM21, RGS9, UBE2J1, TNFRSF10B, PIGA, IFI35, DDX41,
DIDO1, ALG1L1P, KDM6B, MAP1LC3B, FOXA3, ARL4A, CFLAR, ATXN2, RNASEL, CAPN2, RHOQ, PARD6B, DVL2, AXIN1, UBE2B, HSPA4L, ENC1, PATJ, GRID2IP, JUN, CASP1, SASH3, TLR4, UBE2D4, LRCH3,
CHMP2B, LEFTY1, PASK, CASP4, FLT3, PINK1, PGRMC1, TNKS2, TNKS, PARP16, RHEB, ZFYVE19, BMP4, NOD2, NCBP1, MRPL16, GDF3, MAP3K12, PTPN1, VASP, RAP1A, IL10, EFNB1, LYZ, PDZD11,
PTPN23, PDZD7, NEURL1, RAB11B, PAG1, NUMBL, APC, DNM1L, RRM1, BID, YWHAG, CASP6, CERS1, KIDINS220, PPP6C, PDP2, RIPK1, CLIP4, PAK1, RASD1, PLCE1, UBE2D1, BMF, WASL, NHERF2,
TIMP1, SAMSN1, NLRP7, PPP2R3A, RGS17, MAP3K13, TNS1, ITPKB, PPP2CA, SHROOM2, DLG5, NUMB, PDZD2, CLEC7A, ZNF134, GSDME, PPP1R14B, FRAT2, PPP2R5E, RELB, GYS1, MAVS, PPM1D, HSP90AB1, DOK5,
EIF4G2, WDTC1, ABI2, PPIF, NOX1, SLC7A1, APAF1, AXIN2, UBE2T, DAXX, CAPN12, IL4I1, EYS, CFL1, MAP3K2, PSKH2, CD4, ARPIN, BMP7, VPS4A, RBPMS2, KANK2, PARP14, RGS21, PRKDC,
TRAF3, ARHGAP27, IKBKG, UBE2C, PLCL2, RAB39B, CRK, CAP1, DDX60L, ABI1, FPR1, RPL10L, CARD6, SQSTM1, RAB42, SKP1, UBE2K, APC2, SEC23B, ARL6, DNTT, PPP1CB, MCL1, PRKX, KIF16B,
UCKL1, KIAA1614, PLCB2, CYBB, DIRAS3, IRF3, EIF4G3, RHOG, GAPDH, IL18, XRCC3, NEURL1B, LRG1, INHBB, RHOC, TLR5, RAB2A, PPP2R5C, KRAS, BCKDHA, IRS1, PI4KA, PPM1K, PP2D1, RHOJ,
KIF15, PARD6A, STUB1, ANKDD1A, SBK3, ANKRD17, OTUD7B, LLGL2, RAB12, CASP10, GDF10, PSKH1, RIT2, NCKAP1L, PYCARD, ARL5A, PTPN11, INHBE, MAPK12, EFNA3, RGS8, HRAS, IRF1, BOLA2B, PAK3,
RAD51D, UBE2I, LPXN, RHOH, IL33, RGS1, PKDCC, ETNK1, ATXN2L, FKBP1B, PPBP, PTPN13, TBKBP1, NLK, IMPACT, SP100, GDF5, YWHAB, RALB, SPNS1, ERLEC1, PPP5C, NLRC4, TNFAIP3, BNIP3,
MYOF, GRAPL, PALS2, ACER1, TSSK6, IFNAR1, USP41P, PTPRE, OAS1, CTDSP2, ITSN2, PTPRD, IFIT3, AIF1, SH3PXD2B, PTPN22, UBE2G1, PTPRS, RSAD2, STAT3, SHC2, SPNS3, SLC25A16, ENDOG, SLC11A1,
AIFM1, PTPRC, ATG14, C8A, CSF2, PTPN5, BAX, COX4I1, KDM6A, PAK2, ATAD2B, RTP4, ARF3, PPM1E, AMD1, ANKAR, TLR10, STKLD1, PJVK, MAPK15, PIDD1, CDKL2, UBE2E2, SASH1, PDP1,
BPTF, TNFRSF21, MYD88, DOK3, CAT, RHOBTB1, TRAP1, CYTH4, DOK2, CD40, CDC42, ANKRA2, WHRN, BIRC7, LRRK1, IRF7, PYGL, SEC23A, DIRAS2, PTPRU, NFKBIZ, USP32, DOK7, SLC33A2, PIK3CG,
PPP1R27, CD59, RHOT1, RHOT2, SH2D1A, TNIP3, PTPRT, FKBP15, PKLR, RAD51C, PTPRO, RHOF, RAP2C, CASP9, FKBP8, ARF4, ARL11, PLCH2, PPM1F, MIB1, RRAS, CDC34, FKBP3, TNFSF12, STAT1,
CHMP2A, FLII, RGS20, CXCL1, UBE2W, MAPK7, INS-IGF2, ARL4C, LEFTY2, DMC1, RFWD3, TUBE1, PTPN9, RERG, EFNB3, RGS2, RASGRP4, PPP2R3B, CBLC, CD274, TNFRSF12A, USH1C, OCRL, MAPK11, HSPA1B,
RHOD, RGS11, TAB3, MAP2K2, WDR64, UCK1, PRKN, NMI, RGS7, KEAP1, INHBA, RPGR, AKT1, RABL2A, OTULIN, RAC3, HERC5, CAPN7, IGHV3-11, PLCB3, ISG15, ANKRD60, FA2H, HMGB1, NWD2,
RABL2B, BRD4, UAP1, MAP1A, GDF2, BRD2, MPDZ, TGFB1, SMIM12, TRIB3, PIK3C2G, MAP3K14, GSK3B, RABGEF1, INPP5D, RHOA, SHC3, MOSPD1, MTOR, DERL2, EFNA2, IDO1, FOXA2, YWHAE, RND1,
SLC33A1, CHMP1B, UBE2O, LRGUK, TLR3, ATG4B, RGS16, SERINC5, VAPB, NME8, IGF1, FKBP11, CTNNB1, CASP5, CDC37, RNF213, MAPK9, VDAC1, PTPN6, XKR8, PSMB8, RAP2B, RRAD, TRIB1, ARL5B,
MAPK14, NAIP, CFL2, VRK3, VAV2, NIM1K, FRMPD2, RGS3, SMPD1, RIT1, THOP1, LRIT1, GDF9, SYNJ1, DOK1, RPL10, JUP, TNFRSF1B, CYCS, TSSK4, ATG3, RGS18, MPP2, ARL17B, STK40,
USP18, NFS1, MRAS, GPX4, UCK2, CXCL2, ALG1L2, CAPN8, DNAJC6, NLRP1, MFF, ITPKC, ANKEF1, CBLB, BCL2L11, GEM, BAK1, ASB7, CCL2, FRS3, RNF31, ETNK2, TSPOAP1, CHMP4B, MAP3K5,
WDR38, ARL13B, CAPN5, TSC2, RASL12, PCP4L1, PPP1CC, PRKACB, PPP4C, HSPBP1, STK11, GPN2, RAB7A, BMP5, CTSB, TRPM7, PPP5D1P, AMH, AGRN, PTPRQ, GRIP1, PRKG1, PTPRB, MEFV, RRAS2,
CAPN6, EFNA5, RHOU, XIAP, CRKL, HACE1, ALG2, ARL4D, WAS, TGFB3, PDPK1, UBR5, HSPA5, PLCH1, MAP3K15, ATG5, STAT5A, TAF7, PCSK1, FRS2, DOK4, LRIT3, TGFB2, ARL8A, PGAM5,
IGHV3-15, MAP3K6, LNX2, GLUD1, BOLA2, YWHAZ, DNAJC27, FKBP1A, PARD3, MYSM1, TAMALIN, CAPN3, NUBP2, RPS6KB1, INHBC, RAB4B, CHKB, ITGAX, IGLL5, INPPL1, HUNK, TRADD, CHMP5, UBE2D3, GDF15,
CASP7, ALB, RIPK3, FUNDC1, TP53RK, ABI3, PPP3CB, GDF6, CHKA, LONRF2, YWHAQ, PLCD4, MAPK4, ANKRD45, ANK2, IL1R1, SH3BP5, PTPN2, DVL3, GSDMA, PIK3CD, FKBP6, IFIT1, DUSP5, TNF,
S100A10, RHOBTB3, PIM1, PRKACA, RGS4, PTPN3, TRIM23, NODAL, SFN, GSK3A, PTPRM, TRIB2, BMP8A, ARL5C, PTPN14, BRD3, SHC1, PPM1N, SIL1, TSSK2, TLR7, IRS2, CAPN1, PLCB4, PARP9,
TICAM2, PPP2R5B, PTPN7, ITSN1, TLR6, EVPL, TRAF7, DENR, RND2, CYTIP, MSTN, PRDM10, PTPN21, FOXA1, DSTN, UBE2U, STXBP5L, PAK5, DVL1, HELZ2, PIK3C3, CBL, BATF2, PLCG2, RASL10B,
DUSP3, PELI1, RASL10A, TNFRSF25, FKBP2, DECR1, IGDCC3, UBE2R2, SLC30A3, NCF2, PTPRZ1, ANKLE1, PPEF1, SLC11A2, SYNJ2, TNFSF10, TONSL, ECD, PHF11, CASP3, FN1, RGS6, VPREB1, GYS2, ALG1,
ATN1, ANK1, RASL11B, NHERF1, ARL1, RHOB, PTPRK, SBK2, RAP1B, CASKIN2, RGS13, HTRA2, UBE2E1, RESP18, TAF7L, CAPN11, NGF, FMN1, RAC1, MPO, TUBGCP2, NKPD1, PMAIP1, BMP10, BMP6,
GOPC, CPLANE2, PIM2, FKBP7, ITGAM, PTPN18, TNFRSF1A, IGBP1, UBC, TLR9, A1BG-AS1, FAM174C, SLC30A8, EFNA1, IGHV3-43D, RALA, BCL3, BIRC5, RND3, RHOV, GRAP2, GLG1, SH3PXD2A, INS, SLC9C2,
BIRC6, IFIT2, NTF3, IFNB1, ZFYVE1, BIRC8, CDIP1, CASK, MELK, TNFRSF10A, HGS, FASLG, PLCL1, EIF4G1, RFXANK, RB1CC1, PTPRN2, ARF1, INPP5E, CLEC4E, LNX1, BRDT, NRAS, ANKRD65, ARL16,
MAP2K4, BMP8B, PTPRA, EFNA4, INPP5K, STAT2, DUSP10, GLUL, PI4KB, MAPK8, AZI2, TSSK1B, FAS, PTEN, IFI16, STOML1, SHC4, AIM2, ZNF622, UBE2S
